Organism: Drosophila melanogaster
Source: FlyBase phenotype annotations (phenotypic class, or the anatomical structure affected)

Genes whose perturbation gives this phenotype (2):
- insc (inscuteable): insc<P8> PMID:7615665
- rho (rhomboid): rho<5> PMID:2110920

Phenotype: muscle cell of abdominal 3 dorsal oblique muscle 4
Any muscle cell (FBbt:00005074) that is part of some abdominal 3 dorsal oblique muscle 4 (FBbt:00058558).
Identifier: FBbt:00000742
Synonyms: A3 DO4 cell
Parent terms: is a muscle cell of A1-7 dorsal oblique muscle 4; is a abdominal 3 dorsal oblique muscle cell; part of abdominal 3 dorsal oblique muscle 4
